# Edg-2 lysophosphatidic acid receptor binding

Organism: Homo sapiens
Source: miEAA, miRPathDB GO Molecular function mature

microRNAs (1):
hsa-miR-181a-5p
